Organism: Homo sapiens
Source: miEAA, NPInter mature

microRNAs (69):
- hsa-miR-1-3p
- hsa-miR-122-3p
- hsa-miR-1224-3p
- hsa-miR-1227-3p
- hsa-miR-124-3p
- hsa-miR-1253
- hsa-miR-1255a
- hsa-miR-1255b-5p
- hsa-miR-125a-3p
- hsa-miR-125b-1-3p
- hsa-miR-1260a
- hsa-miR-1260b
- hsa-miR-1279
- hsa-miR-1304-5p
- hsa-miR-16-2-3p
- hsa-miR-1827
- hsa-miR-188-3p
- hsa-miR-190a-5p
- hsa-miR-190b-5p
- hsa-miR-1910-5p
- hsa-miR-1911-3p
- hsa-miR-199a-3p
- hsa-miR-199b-3p
- hsa-miR-203a-3p
- hsa-miR-204-5p
- hsa-miR-206
- hsa-miR-214-3p
- hsa-miR-2355-5p
- hsa-miR-302a-3p
- hsa-miR-302b-3p
- hsa-miR-302d-3p
- hsa-miR-3121-3p
- hsa-miR-3144-3p
- hsa-miR-3157-5p
- hsa-miR-3174
- hsa-miR-3177-3p
- hsa-miR-342-3p
- hsa-miR-34a-3p
- hsa-miR-34b-3p
- hsa-miR-34c-3p
- hsa-miR-371a-3p
- hsa-miR-378b
- hsa-miR-378c
- hsa-miR-379-3p
- hsa-miR-411-3p
- hsa-miR-4265
- hsa-miR-4266
- hsa-miR-4268
- hsa-miR-4296
- hsa-miR-431-3p
- hsa-miR-4319
- hsa-miR-4322
- hsa-miR-449a
- hsa-miR-449b-3p
- hsa-miR-449c-3p
- hsa-miR-489-3p
- hsa-miR-506-3p
- hsa-miR-520a-3p
- hsa-miR-520b-3p
- hsa-miR-520c-3p
- hsa-miR-520d-3p
- hsa-miR-524-3p
- hsa-miR-544b
- hsa-miR-597-5p
- hsa-miR-613
- hsa-miR-629-3p
- hsa-miR-877-3p
- hsa-miR-885-3p
- hsa-miR-940

microRNA set: NOTCH2NL
